Seckel syndrome 5
Homo sapiens, GenCC gene-disease validity submissions

Identifier: MONDO:0013443

Genes (1):
- CEP152 (centrosomal protein 152): definitive (autosomal recessive, G2P) PMID:21131973
